Gene set: ryanodine
Species: Homo sapiens
Database: Harmonizome dataset GeneRIF Biological Term Annotations
Description: An insecticide alkaloid isolated from South American plant Ryania speciosa. (Chemical Entities of Biological Interest Ontology, CHEBI_8925)
Set type: biological term
Association: gene-biological term associations from literature-supported statements describing functions of genes
Measurement: association by literature curation

Genes (15):
RYR2 RYR3 FKBP1A SRI NOS3 RYR1 CACNA1S TRIM22 GSTM2 CASQ2 KISS1 CLIC2 IL6 FKBP1B RAPGEF3
